abnormally delayed closure of blastopore
Xenopus tropicalis, Xenbase phenotype annotations

Abnormal(ly) delayed closure of blastopore (Temporary definition).

Identifier: XPO:0115436

Genes whose perturbation gives this phenotype (44):
- ywhah (tyrosine 3-monooxygenase/tryptophan 5-monooxygenase activation protein eta): morpholino injection PMID:17112317
- dynlt1 (dynein light chain Tctex-type 1): morpholino injection PMID:17112317
- pard6b (par-6 family cell polarity regulator beta): morpholino injection PMID:17112317
- nradd (neurotrophin receptor associated death domain): morpholino injection PMID:17112317
- itgb1 (integrin subunit beta 1): morpholino injection PMID:17112317
- ywhae (tyrosine 3-monooxygenase/tryptophan 5-monooxygenase activation protein epsilon): morpholino injection PMID:17112317
- smad4 (SMAD family member 4): morpholino injection PMID:17112317
- inhbb (inhibin subunit beta B): morpholino injection PMID:17112317
- tbx2 (T-box 2): morpholino injection PMID:17112317
- fzd8 (frizzled class receptor 8): morpholino injection PMID:17112317
- tbxt (T-box transcription factor T): morpholino injection PMID:17112317
- acbd6 (acyl-CoA binding domain containing 6): morpholino injection PMID:17112317; CRISPR PMID:37951597
- timm29 (translocase of inner mitochondrial membrane 29): morpholino injection PMID:17112317
- fzd6 (frizzled class receptor 6): morpholino injection PMID:17112317
- lhx1 (LIM homeobox 1): morpholino injection PMID:17112317
- kcnh6 (potassium channel, voltage gated eag related subfamily H, member 6): CRISPR PMID:36335122
- suv39h2 (suppressor of variegation 3-9 homolog 2): morpholino injection PMID:17112317
- smad7 (SMAD family member 7): morpholino injection PMID:17112317
- kdm2a (lysine (K)-specific demethylase 2A): morpholino injection PMID:17112317
- tmem70 (transmembrane protein 70): morpholino injection PMID:17112317
- rb1 (retinoblastoma 1): morpholino injection PMID:17112317
- trmt61a (tRNA methyltransferase 61A): morpholino injection PMID:17112317
- hcfc1r1 (host cell factor C1 regulator 1): morpholino injection PMID:17112317
- tbxt.2 (T-box transcription factor T gene 2): morpholino injection PMID:17112317
- smad1 (SMAD family member 1): morpholino injection PMID:17112317
- ctnnd1 (catenin delta 1): CRISPR PMID:32196547
- tp53 (tumor protein p53): morpholino injection PMID:17112317
- klf11 (KLF transcription factor 11): morpholino injection PMID:17112317
- tbx3 (T-box 3): morpholino injection PMID:17112317
- smad3 (SMAD family member 3): morpholino injection PMID:17112317
- ubn2 (ubinuclein 2): morpholino injection PMID:17112317
- nodal1 (nodal homolog 1): morpholino injection PMID:17112317
- ywhab (tyrosine 3-monooxygenase/tryptophan 5-monooxygenase activation protein beta): morpholino injection PMID:17112317
- ubtd2 (ubiquitin domain containing 2): morpholino injection PMID:17112317
- cers2 (ceramide synthase 2): morpholino injection PMID:17112317
- ing2 (inhibitor of growth family member 2): morpholino injection PMID:17112317
- rad51 (RAD51 recombinase): morpholino injection PMID:17112317
- ing5 (inhibitor of growth family member 5): morpholino injection PMID:17112317
- zfp160 (zinc finger protein 160): morpholino injection PMID:17112317
- calhm2 (calcium homeostasis modulator 2): morpholino injection PMID:17112317
- ywhaq (tyrosine 3-monooxygenase/tryptophan 5-monooxygenase activation protein theta): morpholino injection PMID:17112317
- atosa (atos homolog A): morpholino injection PMID:17112317
- fzd7 (frizzled class receptor 7): morpholino injection PMID:17112317
- ext1 (exostosin glycosyltransferase 1): morpholino injection PMID:17112317
